Relations of Homo sapiens BLOC1S2 in MSigDB transcription factor motif sets, through Pathway Commons

BLOC1S2 has its expression controlled by FOXA1; NRF1; RFX1; RUNX1; SP1.